Autonomic Nervous System Development (GO:0048483)
Homo sapiens, Enrichr library GO Biological Process 2026

Set type: genes annotated to a Gene Ontology biological process
Resource: http://www.geneontology.org/

Genes (18):
- SOX8 (SRY-box transcription factor 8)
- SOX11 (SRY-box transcription factor 11)
- SOX10 (SRY-box transcription factor 10)
- KIF26A (kinesin family member 26A)
- NTRK1 (neurotrophic receptor tyrosine kinase 1)
- SOX4 (SRY-box transcription factor 4)
- SEMA3A (semaphorin 3A)
- TFAP2B (transcription factor AP-2 beta)
- PHACTR4 (phosphatase and actin regulator 4)
- GFAP (glial fibrillary acidic protein)
- GATA3 (GATA binding protein 3)
- FN1 (fibronectin 1)
- EDNRB (endothelin receptor type B)
- PHOX2B (paired like homeobox 2B)
- NF1 (neurofibromin 1)
- ASCL1 (achaete-scute family bHLH transcription factor 1)
- NRP1 (neuropilin 1)
- GDNF (glial cell derived neurotrophic factor)
